# sinoatrial node development

Organism: Mus musculus
Source: Gene Ontology annotations
Aspect: biological process
Evidence codes: IMP mutant phenotype

The process whose specific outcome is the progression of the sinoatrial (SA) node over time, from its formation to the mature structure. The SA node is part of the cardiac conduction system that controls the timing of heart muscle contraction. It relays electrical signals to the AV node.

Genes annotated directly (4):
- Gata6 (GATA binding protein 6): involved in, IMP PMID:33443158
- Shox2 (SHOX homeobox 2): involved in, IMP PMID:19166829
- Tbx18 (T-box18): acts upstream of or within, IMP PMID:19096026
- Tbx5 (T-box 5): involved in, IMP PMID:11572777

Further genes annotated to more specific terms (5):
- Popdc2 (popeye domain containing 2)
- Tbx3 (T-box 3)
- Isl1 (ISL1 transcription factor, LIM/homeodomain)
- Popdc1 (popeye domain cAMP effector 1)
- Mesp1 (mesoderm posterior 1)

Identifier: GO:0003163
Synonyms: SA node development; SAN development
Parent terms: is a atrial cardiac muscle tissue development; part of cardiac conduction system development
Child terms with annotated genes: sinoatrial node cell differentiation (7)
